Swr1 complex
Xenopus tropicalis, Gene Ontology annotations

A multisubunit protein complex that is involved in chromatin remodeling. It is required for the incorporation of the histone variant H2AZ into chromatin. In S. cerevisiae, the complex contains Swr1p, a Swi2/Snf2-related ATPase, and 12 additional subunits.

Identifier: GO:0000812
Synonyms: SWR-C
Parent terms: is a histone deacetylase complex; is a INO80-type complex; part of nuclear chromosome
Aspect: cellular component
Evidence codes: IBA biological aspect of ancestor; ISS sequence or structural similarity

Genes annotated directly (1):
- ing3 (inhibitor of growth family member 3): part of, ISS

Genes annotated directly: part of, IBA (9):
- ruvbl2 (RuvB like AAA ATPase 2)
- actr6 (ARP6 actin related protein 6 homolog)
- ep400 (E1A binding protein p400)
- cfdp1 (craniofacial development protein 1)
- tmod4 (tropomodulin 4)
- ruvbl1 (RuvB like AAA ATPase 1)
- LOC100145162 (E1A-binding protein p400)
- znhit1 (zinc finger, HIT-type containing 1)
- dmap1 (DNA methyltransferase 1 associated protein 1)
